GO term: protein lysine deacetylase activity
Species: Schizosaccharomyces pombe
Database: Gene Ontology annotations
Description: Catalysis of the reaction: Removal of an acetyl group from a lysine residue in a protein.
Identifier: GO:0033558
Synonyms: protein deacetylase activity
Parent terms: is a deacetylase activity; is a catalytic activity, acting on a protein
Child terms with annotated genes: histone deacetylase activity (6)
Aspect: molecular function
Evidence codes: IMP mutant phenotype

Genes annotated directly (2):
- clr6 (class 1 histone deacetylase Clr6): enables, IMP (has input psm3) PMID:21979813
- hst2 (histone deacetylase, Sirtuin family, NAD-dependent Hst2): enables, IMP PMID:18292091

Further genes annotated to more specific terms (4):
hst4 clr3 sir2 hos2
